signal transduction involved in regulation of gene expression
Bos taurus, Gene Ontology annotations

Any process that modulates the frequency, rate or extent of gene expression as a consequence of a process in which a signal is released and/or conveyed from one location to another.

Identifier: GO:0023019
Parent terms: is a signal transduction; part of regulation of gene expression
Aspect: biological process
Evidence codes: IBA biological aspect of ancestor; IEA electronic annotation

Genes annotated directly (3):
- CER1 (cerberus 1, DAN family BMP antagonist): involved in, IBA
- EDN1 (endothelin 1): involved in, IEA
- EPCAM (epithelial cell adhesion molecule): involved in, IEA
